peptide antigen stabilization (GO:0050823)
Mus musculus, miEAA, GO Annotations indirect mature

microRNAs (10):
- mmu-miR-298-5p
- mmu-miR-876-5p
- mmu-miR-759
- mmu-miR-665-3p
- mmu-miR-3089-5p
- mmu-miR-3082-5p
- mmu-miR-1195
- mmu-miR-709
- mmu-miR-804
- mmu-miR-3474
